Gene list: PARD6A
Species: Homo sapiens
Database: Harmonizome dataset Pathway Commons Protein-Protein Interactions
Description: par-6 family cell polarity regulator alpha. This gene is a member of the PAR6 family and encodes a protein with a PSD95/Discs-large/ZO1 (PDZ) domain and a semi-Cdc42/Rac interactive binding (CRIB) domain. This cell membrane protein is involved in asymmetrical cell division and cell polarization processes as a member of a multi-protein complex. The protein also has a role in the epithelial-to-mesenchymal transition (EMT) that characterizes the invasive phenotype associated with metastatic carcinomas. Alternate transcriptional splice variants, encoding different isoforms, have been characterized. [provided by RefSeq, Jul 2008] (NCBI Entrez Gene Database, 50855)
Link: http://www.ncbi.nlm.nih.gov/gene/50855
Set type: interacting protein
Association: protein-protein associations from low-throughput or high-throughput protein-protein interaction data
Measurement: association by data aggregation

Genes (77):
CCDC88A, PNMA1, PARD6G, DVL2, PIH1D1, VHL, WNT5A, RPAP3, YWHAZ, PRKCG, FBXO31, PDRG1, WDR83, SRC, ROCK1, PRICKLE1, CYFIP1, DLG1, SUGT1, LLGL2, PNMA2, TRIP10, FZD4, DOCK7, ROCK2,
ARHGEF2, SMURF2, RAC1, DGKZ, SMURF1, MARK3, PAK4, FZD1, DNAAF10, CDH5, YWHAH, TUBG1, MAP2K5, MARK4, FZD8, ECT2, TGFB1, PARD6B, UBC, FZD2, GSK3B, PRKCI, PATJ, NRF1, TCP10L3,
F2RL2, PRKCZ, LLGL1, PLCB1, CRB3, MARK2, RHOQ, PAK2, CDC42, MARK1, GLS, PLCB3, PARD3, ARHGAP17, TGFBR1, TJP1, FZD5, DMBT1, RASSF8, DCAF7, CYFIP2, PRKCH, PALS1, TIAM1, KIF23,
FZD3, FZD7
